# Abnormal Salivary Gland Morphology MP:0000613

Organism: Mus musculus
Source: Enrichr library MGI Mammalian Phenotype Level 4 2024
Set type: genes associated with a phenotype
Resource: http://www.informatics.jax.org/

Genes (29):
Psph, Il2ra, Cyp19a1, Fam20c, Ocln, Nkx3-1, Chtop, E2f1, Map3k14, Peli1, Phrf1, Hycc1, Sox2, Top3b, Fasl, Il2, Lat, Pgm3, Ptpn22, Gnptab, Drg1, Tomm6, Bmerb1, Sirt1, Fgfr2,
Cadps2, Cftr, Bmp6, MORC2
